Pregnancy specific glycoproteins (PSG)
Homo sapiens, HGNC gene groups

References: PMID:25023693.

Identifier: HGNC group 1315
Parent terms: subgroup of Carcinoembryonic antigen family; subgroup of Immunoglobulin like domain containing

Members (11):
PSG1 PSG10P PSG11 PSG2 PSG3 PSG4 PSG5 PSG6 PSG7 PSG8 PSG9
